trichotillomania
Mus musculus, Alliance of Genome Resources disease annotations

An impulse control disorder that involves the uncontrollable plucking of ones hair.

Identifier: DOID:0050587
Synonyms: trichotillomanias; TTM
Parent terms: is a impulse control disorder
Evidence codes: IEA electronic annotation; TAS traceable author statement

Associated genes (2):
- Hoxb8 (homeobox B8): implicated, TAS (Hoxb8<tm1.1Mrc>) PMID:11779477
- Slitrk1 (SLIT and NTRK-like family, member 1): implicated via orthology, IEA based on SLITRK1 (Hsa)
